Relations of Homo sapiens MAMSTR in MSigDB transcription factor motif sets, through Pathway Commons

MAMSTR has its expression controlled by MAZ; MYOD1; MYOG; TCF3.